Organism: Homo sapiens
Source: DisGeNET, all sources
Class: Neoplastic Process

Score 0.3 or more (33):
- ALK (ALK receptor tyrosine kinase)
- CCND1 (cyclin D1)
- CDK4 (cyclin dependent kinase 4)
- CDKN2A (cyclin dependent kinase inhibitor 2A)
- CYP2C9 (cytochrome P450 family 2 subfamily C member 9)
- DAPK1 (death associated protein kinase 1)
- HRAS (HRas proto-oncogene, GTPase)
- IL2 (interleukin 2)
- ITGB2 (integrin subunit beta 2)
- MGMT (O-6-methylguanine-DNA methyltransferase)
- PCNA (proliferating cell nuclear antigen)
- PON1 (paraoxonase 1)
- PTCH1 (patched 1)
- RELA (RELA proto-oncogene, NF-kB subunit)
- S100B (S100 calcium binding protein B)
- SMO (smoothened, frizzled class receptor)
- SOD2 (superoxide dismutase 2)
- SOX2 (SRY-box transcription factor 2)
- SPP1 (secreted phosphoprotein 1)
- TGFBR2 (transforming growth factor beta receptor 2)
- TGM2 (transglutaminase 2)
- VEGFA (vascular endothelial growth factor A)
- IQGAP1 (IQ motif containing GTPase activating protein 1)
- YAP1 (Yes1 associated transcriptional regulator)
- IQGAP2 (IQ motif containing GTPase activating protein 2)
- SIRT1 (sirtuin 1)
- FJX1 (four-jointed box kinase 1)
- EML4 (EMAP like 4)
- DLL1 (delta like canonical Notch ligand 1)
- DTX2 (deltex E3 ubiquitin ligase 2)
- AMOT (angiomotin)
- HES5 (hes family bHLH transcription factor 5)
- NRARP (NOTCH regulated ankyrin repeat protein)

Score 0.1 to 0.3 (1):
TP53

Score below 0.1, mostly text-mined (5):
MSH6, MLH1, MRC1, PROM1, CD274

Disease: Recurrent Brain Neoplasm
UMLS: C0750977
